microRNA set: positive regulation of vascular associated smooth muscle cell differentiation involved in phenotypic switching (GO:1905932)
Species: Homo sapiens
Database: miEAA, GO Annotations indirect mature

microRNAs (256):
hsa-miR-1343-3p, hsa-miR-7847-3p, hsa-miR-6833-5p, hsa-miR-4458, hsa-miR-4793-3p, hsa-miR-548aa, hsa-miR-3605-5p, hsa-miR-548ap-3p, hsa-miR-5703, hsa-miR-936, hsa-miR-4709-5p, hsa-miR-6124, hsa-miR-518a-5p, hsa-miR-8085, hsa-miR-548p, hsa-miR-200a-5p, hsa-miR-539-5p, hsa-miR-623, hsa-miR-4684-3p, hsa-let-7a-5p, hsa-miR-671-5p, hsa-miR-6888-5p, hsa-miR-583, hsa-let-7c-5p, hsa-miR-211-5p,
hsa-miR-548as-3p, hsa-miR-505-3p, hsa-miR-1252-3p, hsa-miR-199a-3p, hsa-miR-6832-3p, hsa-miR-5591-3p, hsa-miR-181c-3p, hsa-miR-340-5p, hsa-miR-204-5p, hsa-miR-502-3p, hsa-miR-5192, hsa-miR-301b-5p, hsa-miR-610, hsa-miR-614, hsa-miR-670-3p, hsa-miR-23a-3p, hsa-miR-4516, hsa-miR-548g-5p, hsa-miR-4738-3p, hsa-miR-6859-5p, hsa-miR-4482-3p, hsa-miR-1179, hsa-let-7g-5p, hsa-miR-4644, hsa-miR-3941,
hsa-miR-1263, hsa-miR-2116-3p, hsa-miR-6826-5p, hsa-miR-3944-5p, hsa-miR-3121-3p, hsa-miR-4474-5p, hsa-miR-150-3p, hsa-miR-203a-3p, hsa-miR-4698, hsa-miR-6873-5p, hsa-miR-93-5p, hsa-miR-342-3p, hsa-miR-6717-5p, hsa-miR-885-5p, hsa-miR-490-5p, hsa-miR-376c-5p, hsa-miR-3914, hsa-miR-593-3p, hsa-miR-4302, hsa-miR-3120-3p, hsa-miR-4638-3p, hsa-miR-4765, hsa-miR-4657, hsa-miR-17-3p, hsa-miR-1265,
hsa-miR-644a, hsa-let-7d-5p, hsa-miR-183-3p, hsa-miR-3144-3p, hsa-miR-4306, hsa-miR-545-3p, hsa-miR-3148, hsa-miR-202-3p, hsa-miR-17-5p, hsa-miR-520d-5p, hsa-miR-222-3p, hsa-miR-125b-1-3p, hsa-miR-764, hsa-miR-5683, hsa-miR-4789-3p, hsa-miR-6731-3p, hsa-miR-7-5p, hsa-miR-145-3p, hsa-miR-106b-5p, hsa-miR-3129-5p, hsa-miR-6757-5p, hsa-miR-6515-3p, hsa-miR-4446-5p, hsa-miR-875-5p, hsa-miR-4632-5p,
hsa-miR-3125, hsa-miR-301a-5p, hsa-miR-197-3p, hsa-miR-199b-3p, hsa-miR-551b-5p, hsa-miR-409-5p, hsa-let-7f-5p, hsa-miR-142-5p, hsa-miR-30c-2-3p, hsa-miR-6788-5p, hsa-miR-3671, hsa-miR-548x-5p, hsa-miR-1252-5p, hsa-miR-3681-5p, hsa-miR-5189-3p, hsa-miR-9500, hsa-miR-4495, hsa-miR-1283, hsa-miR-6780b-3p, hsa-miR-7159-5p, hsa-miR-186-3p, hsa-miR-4254, hsa-miR-503-3p, hsa-miR-4531, hsa-miR-339-5p,
hsa-miR-519d-5p, hsa-miR-506-5p, hsa-miR-23c, hsa-miR-3916, hsa-miR-4434, hsa-miR-106a-5p, hsa-miR-577, hsa-miR-6892-5p, hsa-miR-23b-3p, hsa-miR-1287-5p, hsa-miR-4436b-3p, hsa-miR-500a-3p, hsa-miR-5689, hsa-miR-425-5p, hsa-miR-4764-5p, hsa-miR-20b-5p, hsa-miR-9-5p, hsa-miR-410-3p, hsa-miR-144-5p, hsa-miR-4780, hsa-miR-519d-3p, hsa-miR-4266, hsa-miR-98-5p, hsa-miR-526b-3p, hsa-miR-513b-5p,
hsa-miR-4714-3p, hsa-miR-5681b, hsa-miR-892c-5p, hsa-miR-6783-3p, hsa-miR-4803, hsa-miR-20a-5p, hsa-miR-651-3p, hsa-miR-769-3p, hsa-miR-4424, hsa-miR-3123, hsa-miR-561-5p, hsa-miR-30c-1-3p, hsa-miR-4298, hsa-miR-185-5p, hsa-miR-633, hsa-miR-4433b-5p, hsa-miR-483-3p, hsa-miR-759, hsa-miR-6731-5p, hsa-miR-4713-3p, hsa-miR-4755-5p, hsa-miR-7162-3p, hsa-miR-6861-5p, hsa-miR-421, hsa-miR-4445-3p,
hsa-miR-548t-3p, hsa-miR-6771-3p, hsa-miR-3130-3p, hsa-miR-3659, hsa-miR-6878-5p, hsa-miR-212-3p, hsa-miR-3159, hsa-let-7i-5p, hsa-miR-3611, hsa-miR-8080, hsa-miR-4662a-5p, hsa-miR-362-3p, hsa-miR-544a, hsa-miR-1285-5p, hsa-miR-377-3p, hsa-miR-3646, hsa-miR-4752, hsa-miR-4272, hsa-miR-3690, hsa-miR-4476, hsa-miR-501-3p, hsa-miR-5586-3p, hsa-miR-527, hsa-miR-4433a-3p, hsa-miR-5590-3p,
hsa-miR-524-5p, hsa-miR-146a-3p, hsa-miR-1911-3p, hsa-miR-10a-3p, hsa-miR-6077, hsa-miR-7159-3p, hsa-miR-4678, hsa-miR-8485, hsa-miR-6730-5p, hsa-miR-603, hsa-miR-6861-3p, hsa-miR-4289, hsa-miR-638, hsa-miR-1236-5p, hsa-miR-329-3p, hsa-miR-4646-3p, hsa-miR-4742-5p, hsa-miR-6508-5p, hsa-miR-4695-3p, hsa-miR-6749-3p, hsa-miR-6849-5p, hsa-miR-7977, hsa-miR-8067, hsa-let-7b-5p, hsa-miR-130a-5p,
hsa-miR-376b-5p, hsa-miR-6879-5p, hsa-miR-450b-3p, hsa-miR-3190-3p, hsa-miR-6816-3p, hsa-miR-6735-5p, hsa-miR-548aj-5p, hsa-let-7e-5p, hsa-miR-6758-3p, hsa-miR-6804-3p, hsa-miR-5006-3p, hsa-miR-4325, hsa-miR-4491, hsa-miR-4668-5p, hsa-miR-3135b, hsa-miR-6509-5p, hsa-miR-6876-5p, hsa-miR-1302, hsa-miR-8053, hsa-miR-6753-5p, hsa-miR-4282, hsa-miR-200b-5p, hsa-miR-4786-3p, hsa-miR-6871-5p, hsa-miR-552-3p,
hsa-miR-4500, hsa-miR-5191, hsa-miR-331-5p, hsa-miR-7843-5p, hsa-miR-30a-5p, hsa-miR-222-5p
